# NONHSAG032956

Organism: Homo sapiens
Source: miEAA, NPInter mature

microRNAs (15):
- hsa-miR-149-3p
- hsa-miR-192-3p
- hsa-miR-199b-5p
- hsa-miR-215-5p
- hsa-miR-3064-3p
- hsa-miR-342-3p
- hsa-miR-491-3p
- hsa-miR-495-3p
- hsa-miR-506-3p
- hsa-miR-520f-3p
- hsa-miR-532-3p
- hsa-miR-5688
- hsa-miR-6504-3p
- hsa-miR-874-3p
- hsa-miR-9-5p
